long QT syndrome 14
Danio rerio, Alliance of Genome Resources disease annotations

A long QT syndrome that has material basis in dominant inheritance of mutation in the CALM1 gene on chromosome 14q32.11.

Identifier: DOID:0110655
Synonyms: LQT14
Parent terms: is a autosomal dominant disease; is a long QT syndrome
Evidence codes: IEA electronic annotation

Associated genes (2):
- calm1a (calmodulin 1a): implicated via orthology, IEA based on CALM1 (Hsa)
- calm1b (calmodulin 1b): implicated via orthology, IEA based on CALM1 (Hsa)
